# MP_ABNORMAL_OLFACTORY_EPITHELIUM_CILIUM_MORPHOLOGY

Organism: Mus musculus
Source: MSigDB 2026.2.Mm, Mammalian Phenotype Ontology

any structural anomaly of the cilia of the epithelial cells that line the interior of the nose

Members (8):
Ttc8, Chd7, Bbs1, Wdr11, Gfy, Cetn2, Bbs4, Bbs2

Exact source: MP:0011281
